Organism: Mus musculus
Source: MSigDB 2026.2.Mm, GO biological process

Members (13):
- Elf4 (E74 like ETS transcription factor 4)
- Il12a (interleukin 12a)
- Il12b (interleukin 12b)
- Il12rb1 (interleukin 12 receptor, beta 1)
- Il12rb2 (interleukin 12 receptor, beta 2)
- Il15 (interleukin 15)
- Il18 (interleukin 18)
- Il23a (interleukin 23, alpha subunit p19)
- Jak2 (Janus kinase 2)
- Myc (Myc proto-oncogene, bHLH transcription factor)
- Rasal3 (RAS protein activator like 3)
- Tyk2 (tyrosine kinase 2)
- Zbtb7b (zinc finger and BTB domain containing 7B)

Set: GOBP_NK_T_CELL_PROLIFERATION
NK T cell proliferation
Exact source: GO:0001866
